# embryonic/larval lateral group tracheal branch

Organism: Drosophila melanogaster
Source: FlyBase phenotype annotations (phenotypic class, or the anatomical structure affected)

Branch from the lateral trunk that remains superficial and tracheates the ventral/lateral epidermis and/or musculature.

Genes whose perturbation gives this phenotype (1):
- pio (piopio): pio<5M> (embryonic stage) PMID:37872795; pio<17C> (embryonic stage) PMID:37872795

Further genes annotated to more specific terms (2):
bnl crp

Identifier: FBbt:00000351
Synonyms: cutaneous branch; f, g and h branch; larval lateral group branch
Parent terms: is a embryonic/larval tracheal section; is a dorsal ectoderm derivative; is a secondary tracheal branch
Child terms with annotated genes: larval lateral G tracheal branch (2); larval lateral H tracheal branch (1)
